Organism: Homo sapiens
Source: Enrichr library Rare Diseases AutoRIF Gene Lists
Set type: genes associated with a disease
Resource: https://amp.pharm.mssm.edu/geneshot/

Genes (11):
- KIT (KIT proto-oncogene, receptor tyrosine kinase)
- APP (amyloid beta precursor protein)
- CIC (capicua transcriptional repressor)
- IGIP (IgA inducing protein)
- MAL (mal, T cell differentiation protein (MAL blood group))
- TES (testin LIM domain protein)
- MARCO (macrophage receptor with collagenous structure)
- AGA (aspartylglucosaminidase)
- GAN (gigaxonin)
- PGR (progesterone receptor)
- F2 (coagulation factor II, thrombin)

Gene set: Catamenial pneumothorax
